lateral meningocele syndrome
Rattus norvegicus, Rat Genome Database disease ontology annotations

A syndrome characterized by facial anomalies, hyperextensibility, hypotonia, and meningocele-related neurologic dysfunction that has material basis in heterozygous mutation in the NOTCH3 gene on chromosome 19p13.12.

Identifier: DOID:0111343
Synonyms: Lehman syndrome; LMNS; LMS
Parent terms: is a autosomal dominant disease; is a meningocele; is a syndrome; is a Multiple Abnormalities
Evidence codes: ISO sequence orthology

Genes annotated directly (1):
- Notch3 (notch receptor 3): ISO from CTD; ISO from OMIM; ISO from ClinVar PMID:15666314
